# positive regulation of eating behavior

Organism: Rattus norvegicus
Source: Gene Ontology annotations
Aspect: biological process
Evidence codes: IDA direct assay; IEA electronic annotation; IMP mutant phenotype; ISO sequence orthology

Any process that activates or increases the frequency, rate or extent of eating behavior.

Genes annotated directly (7):
- Ghrl (ghrelin and obestatin prepropeptide): involved in, IDA PMID:14551228
- Ghsr (growth hormone secretagogue receptor): involved in, IMP PMID:26512025
- Sgip1 (SH3GL interacting endocytic adaptor 1): involved in, IMP PMID:15919751
- Oprk1 (opioid receptor, kappa 1): involved in, IMP PMID:17456590
- Opn3 (opsin 3): involved in, IEA; ISO
- Npy (neuropeptide Y): involved in, IDA PMID:21303672; IDA PMID:2560178
- Mtor (mechanistic target of rapamycin kinase): involved in, IMP PMID:23955309

Identifier: GO:1904000
Synonyms: positive regulation of eating behaviour; up regulation of eating behavior; up regulation of eating behaviour; up-regulation of eating behavior; up-regulation of eating behaviour; upregulation of eating behavior
Parent terms: is a regulation of eating behavior; is a positive regulation of feeding behavior
Regulates: positively regulates eating behavior
